Organism: Homo sapiens
Source: Gene Ontology annotations
Aspect: biological process
Evidence codes: IBA biological aspect of ancestor; IDA direct assay; IEA electronic annotation

Genes annotated directly (7):
- LRRC8A (leucine rich repeat containing 8 VRAC subunit A): involved in, IDA PMID:33171122; IBA; IEA
- LRRC8B (leucine rich repeat containing 8 VRAC subunit B): involved in, IBA
- LRRC8C (leucine rich repeat containing 8 VRAC subunit C): involved in, IDA PMID:33171122; IBA
- LRRC8E (leucine rich repeat containing 8 VRAC subunit E): involved in, IDA PMID:33171122; IBA; IEA
- SHOC2 (SHOC2 leucine rich repeat scaffold protein): involved in, IBA
- SLC19A1 (solute carrier family 19 member 1): involved in, IDA PMID:31126740; IDA PMID:31511694
- SLC46A2 (solute carrier family 46 member 2): involved in, IDA PMID:34235268

Shown not to apply (1):
- LRRC8D (leucine rich repeat containing 8 VRAC subunit D): involved in, IDA PMID:33171122

GO term: cyclic-GMP-AMP transmembrane import across plasma membrane
The directed movement of cyclic-GMP-AMP from outside of a cell, across the plasma membrane and into the cytosol.
Identifier: GO:0140361
Parent terms: is a purine ribonucleotide transport; is a adenine nucleotide transport; is a cyclic nucleotide transport; is a import across plasma membrane; is a guanine nucleotide transmembrane transport
